posterior semicircular canal
Mus musculus, Alliance of Genome Resources curated wild-type expression

Identifier: EMAPA:17296
Parent terms: is a osseus semicircular canal; part of utricle
Child terms with annotated genes: posterior semicircular canal mesenchyme (3); posterior semicircular canal epithelium (9)
Aspect: anatomical structure

Genes expressed here (31):
- Acvr2a (activin receptor IIA): (TS20, RNA in situ) PMID:7821227
- Acvr2b (activin receptor IIB): (TS20, RNA in situ) PMID:7821227
- Aldh1a1 (aldehyde dehydrogenase family 1, subfamily A1): (TS26, RNA in situ) PMID:15161092
- Aldh1a2 (aldehyde dehydrogenase family 1, subfamily A2): (TS26, RNA in situ) PMID:15161092
- Aldh1a3 (aldehyde dehydrogenase family 1, subfamily A3): (TS26, RNA in situ) PMID:15161092
- Alk (anaplastic lymphoma kinase): (TS21, RNA in situ) PMID:16458083; (TS20, RNA in situ) PMID:16458083
- BC006965 (cDNA sequence BC006965): (TS23, RNA in situ) PMID:21267068
- Bmp2 (bone morphogenetic protein 2): (TS21, RNA in situ) PMID:22705977
- Bmp4 (bone morphogenetic protein 4): (TS23, RNA in situ) PMID:9547240; (TS21, RNA in situ) PMID:9547240; 3 more
- Cdkn1c (cyclin dependent kinase inhibitor 1C): (TS21, immunohistochemistry) PMID:11677056
- Cyp26b1 (cytochrome P450, family 26, subfamily b, polypeptide 1): (TS26, RNA in situ) PMID:15161092
- Dlx5 (distal-less homeobox 5): (TS21, knock-in reporter) PMID:12142028
- Fbxo25 (F-box protein 25): (TS22, RNA in situ) PMID:16278047
- Fgf10 (fibroblast growth factor 10): (TS21, RNA in situ) PMID:22705977
- Fgf16 (fibroblast growth factor 16): (TS26, RNA in situ) PMID:18773497; (TS19, RNA in situ) PMID:18773497; 2 more
- Gfi1 (growth factor independent 1 transcription repressor): (TS27, knock-in reporter) PMID:31077553
- Glmp (glycosylated lysosomal membrane protein): (TS23, RNA in situ) PMID:21267068
- Hmx3 (H6 homeobox 3): (TS23, RNA in situ) PMID:8541222
- Kcnq4 (potassium voltage-gated channel, subfamily Q, member 4): (TS28, immunohistochemistry) PMID:17292869; (TS27, immunohistochemistry) PMID:17292869
- Krt18 (keratin 18): (TS23, RNA in situ) PMID:21267068
- Lfng (LFNG O-fucosylpeptide 3-beta-N-acetylglucosaminyltransferase): (TS22, RNA in situ) PMID:9547240; (TS21, RNA in situ) PMID:9547240
- Mir182 (microRNA 182): (TS24, RNA in situ) PMID:21360794
- Mir183 (microRNA 183): (TS28, RNA in situ) PMID:21360794
- Nhlh1 (nescient helix loop helix 1): (TS28, knock-in reporter) PMID:17004922
- Ntn1 (netrin 1): (TS21, RNA in situ) PMID:15105372
- Pecam1 (platelet/endothelial cell adhesion molecule 1): (TS26, immunohistochemistry) PMID:26646502
- Pgf (placental growth factor): (TS26, immunohistochemistry) PMID:26646502
- Rubie (RNA upstream of Bmp4 expressed in inner ear): (TS20, RNA in situ) PMID:22253730
- Sox10 (SRY (sex determining region Y)-box 10): (TS21, knock-in reporter) PMID:23684581
- Tgfb2 (transforming growth factor, beta 2): (TS21, RNA in situ) PMID:15031101; (TS25, RNA in situ) PMID:15031101; 1 more
- Vegfa (vascular endothelial growth factor A): (TS26, immunohistochemistry) PMID:26646502

Further genes annotated to more specific terms (9):
Zbtb11 Heyl Hey1 Lhx3 Cyp26a1 Myo6 Egr1 Aif1 Hmx2
